# arachidonate metabolic process

Organism: Aspergillus nidulans FGSC A4
Source: Gene Ontology annotations
Aspect: biological process
Evidence codes: IBA biological aspect of ancestor

The chemical reactions and pathways involving arachidonic acid, a straight chain fatty acid with 20 carbon atoms and four double bonds per molecule. Arachidonic acid is the all-Z-(5,8,11,14)-isomer.

Genes annotated directly: involved in, IBA (5):
ANIA_09241, ANIA_03318, ANIA_08743, ANIA_10747, ANIA_05402

Identifier: GO:0019369
Synonyms: arachidonic acid metabolic process; arachidonic acid metabolism
Parent terms: is a long-chain fatty acid metabolic process; is a icosanoid metabolic process; is a unsaturated fatty acid metabolic process; is a olefinic compound metabolic process
